GO term: mitotic spindle organization
Species: Candida albicans SC5314
Database: Gene Ontology annotations
Description: A process that is carried out at the cellular level which results in the assembly, arrangement of constituent parts, or disassembly of the microtubule spindle during a mitotic cell cycle.
Identifier: GO:0007052
Synonyms: mitotic spindle organisation; spindle organization and biogenesis during mitosis
Parent terms: is a spindle organization; is a microtubule cytoskeleton organization involved in mitosis
Child terms with annotated genes: mitotic spindle elongation (7); mitotic spindle disassembly (1); mitotic spindle formation (spindle phase one) (2); mitotic spindle assembly (12)
Aspect: biological process
Evidence codes: IBA biological aspect of ancestor; IEA electronic annotation; IMP mutant phenotype; ISA sequence alignment

Genes annotated directly (15):
- ASK1 (Ask1p): acts upstream of or within, ISA PMID:21549601
- DAD1 (Dad1p): acts upstream of or within, ISA PMID:21549601
- DAD2 (Dad2p): acts upstream of or within, ISA PMID:21549601
- DAD3 (Dad3p): acts upstream of or within, ISA PMID:21549601
- DAD4 (Dad4p): acts upstream of or within, ISA PMID:21549601
- DAM1 (Dam1p): acts upstream of or within, ISA PMID:21549601
- DBF2 (serine/threonine-protein kinase): acts upstream of or within, IMP PMID:19460099
- DUO1 (Duo1p): acts upstream of or within, ISA PMID:21549601
- HSK3 (Hsk3p): acts upstream of or within, ISA PMID:21549601
- KIP1 (Kip1p): acts upstream of or within, IMP PMID:17573815; IMP PMID:26354423
- KIP3 (tubulin-dependent ATPase): acts upstream of or within, IMP PMID:26354423
- MTW1 (MIND complex subunit): acts upstream of or within, IMP PMID:21276093
- SPC19 (Spc19p): acts upstream of or within, ISA PMID:21549601
- SPC34 (Spc34p): acts upstream of or within, ISA PMID:21549601
- TUB1 (alpha-tubulin): acts upstream of or within, IEA

Genes annotated directly: involved in, IBA (7):
NUF2 CDC5 CAALFM_C303830WA CAALFM_C504890CA RRD1 TUB4 IPL1

Further genes annotated to more specific terms (11):
- ASE1 (Ase1p)
- CAALFM_C107360WA (uncharacterized protein)
- CAALFM_C602640CA (uncharacterized protein)
- CDC48 (AAA family ATPase)
- CMD1 (calmodulin)
- KAR3 (Kar3p)
- MZT1
- SPC97
- SPC98 (Spc98p)
- STU2
- VIP1
